GO term: regulation of corticotropin secretion
Species: Gallus gallus
Database: Gene Ontology annotations
Description: Any process that modulates the frequency, rate or extent of the regulated release of corticotropic hormone from a cell.
Identifier: GO:0051459
Synonyms: regulation of ACTH secretion; regulation of adrenocorticotropic hormone secretion; regulation of adrenocorticotropin secretion; regulation of adrenotropin hormone secretion; regulation of adrenotropin secretion; regulation of corticotropic hormone secretion
Parent terms: is a regulation of endocrine process; is a regulation of peptide hormone secretion
Regulates: regulates corticotropin secretion
Child terms with annotated genes: negative regulation of corticotropin secretion (1); positive regulation of corticotropin secretion (3)
Aspect: biological process
Evidence codes: IEA electronic annotation; IMP mutant phenotype

Genes annotated directly (2):
- CRHBP (corticotropin releasing hormone binding protein): involved in, IEA
- NR3C1 (nuclear receptor subfamily 3 group C member 1): involved in, IMP (occurs in pituitary gland cell) PMID:15070856

Further genes annotated to more specific terms (3):
CRHR1 GHRL LOC121110414
